Organism: Macaca mulatta
Source: Gene Ontology annotations
Aspect: biological process
Evidence codes: IBA biological aspect of ancestor; IEA electronic annotation

Genes annotated directly (3):
- MMP13 (matrix metallopeptidase 13): involved in, IBA; IEA
- MMP2 (matrix metallopeptidase 2): involved in, IEA; IBA
- MMP9 (matrix metallopeptidase 9): involved in, IBA; IEA

Genes annotated directly: involved in, IBA (20):
MMP1 MMP10 MMP11 MMP12 MMP14 MMP15 MMP16 MMP17 MMP19 MMP20 MMP21 MMP23 MMP24 MMP25 MMP26 MMP27 MMP28 MMP3 MMP7 MMP8

Genes annotated directly: involved in, IEA (6):
- CTSB (cathepsin B)
- CTSK (cathepsin K)
- CTSL (cathepsin L)
- CTSS (cathepsin S)
- LOC114677048 (trypsin-2-like)
- MRC2 (mannose receptor C-type 2)

GO term: collagen catabolic process
The proteolytic chemical reactions and pathways resulting in the breakdown of collagen in the extracellular matrix, usually carried out by proteases secreted by nearby cells.
Identifier: GO:0030574
Synonyms: collagen breakdown; collagen catabolism; collagen degradation
Parent terms: is a catabolic process; is a collagen metabolic process
